Organism: Rattus norvegicus
Source: Gene Ontology annotations
Aspect: biological process
Evidence codes: IEA electronic annotation; ISO sequence orthology

Genes annotated directly (1):
- Alpl (alkaline phosphatase, biomineralization associated): involved in, IEA; ISO

Further genes annotated to more specific terms (4):
- Pdxk (pyridoxal kinase)
- Pdxkl1 (pyridoxal kinase like 1)
- Pdxp (pyridoxal phosphatase)
- Pnpo (pyridoxamine 5'-phosphate oxidase)

GO term: pyridoxal 5'-phosphate metabolic process
The chemical reactions and pathways involving pyridoxal phosphate, pyridoxal phosphorylated at the hydroxymethyl group of C-5, the active form of vitamin B6.
Identifier: GO:0042822
Synonyms: active vitamin B6 metabolic process; active vitamin B6 metabolism; pyridoxal phosphate metabolism
Parent terms: is a aldehyde metabolic process; is a organophosphate metabolic process; is a vitamin B6 metabolic process
Child terms with annotated genes: pyridoxal 5'-phosphate catabolic process (1); pyridoxal 5'-phosphate biosynthetic process (3)
